Organism: Homo sapiens
Source: Human Phenotype Ontology gene annotations

Genes with this phenotype in their diseases (11):
- AKT1 (AKT serine/threonine kinase 1): Meningioma (ORPHA:2495, occasional)
- BAP1 (BRCA1 associated deubiquitinase 1): Meningioma (ORPHA:2495, occasional)
- NF2 (NF2, moesin-ezrin-radixin like (MERLIN) tumor suppressor): Meningioma (ORPHA:2495, occasional); Full NF2-related schwannomatosis (ORPHA:637, occasional)
- PDGFB (platelet derived growth factor subunit B): Meningioma (ORPHA:2495, occasional)
- PIK3CA (phosphatidylinositol-4,5-bisphosphate 3-kinase catalytic subunit alpha): Meningioma (ORPHA:2495, occasional)
- SMARCB1 (SWI/SNF related BAF chromatin remodeling complex subunit B1): Meningioma (ORPHA:2495, occasional)
- SMARCE1 (SWI/SNF related BAF chromatin remodeling complex subunit E1): Meningioma (ORPHA:2495, occasional)
- SMO (smoothened, frizzled class receptor): Meningioma (ORPHA:2495, occasional)
- SUFU (SUFU negative regulator of hedgehog signaling): Meningioma (ORPHA:2495, occasional)
- TERT (telomerase reverse transcriptase): Meningioma (ORPHA:2495, occasional)
- TRAF7 (TNF receptor associated factor 7): Meningioma (ORPHA:2495, occasional)

Phenotype: Spinal meningioma
Identifier: HP:0100010
Parent terms: is a Meningioma
